# Leukotriene C4 Synthesis Deficiency

Organism: Rattus norvegicus
Source: PathWhiz, Enrichment Map gene sets
Note: members projected from human orthologs

Genes (25):
Cyp4f4 Ltc4s Tbxas1 Cyp4f17 Cyp2u1 Ptgds Ptges Alox15 Cyp2e1 Cyp2j4 Ptgis Cbr1 Prxl2b Cyp4f18 Lta4h Alox12 Gpx1 Ptgs2 Alox5 Cyp2b2 Ephx2 Akr1c3 Alox12b Alox15b Ptgs1

Identifier: PW000118
